# TIGD4

Organism: Homo sapiens
Source: Enrichr library Enrichr Submissions TF-Gene Coocurrence
Set type: genes that most often occur with a transcription factor in gene lists submitted by users
Resource: http://amp.pharm.mssm.edu/Enrichr

Genes (299):
ABCA1, ABCB1, ABCD2, ACACB, ADAM22, ADAM23, ADAM28, ADGRV1, ADH7, AK7, ALDH1A1, ALPK3, ANK1, ANK2, ANK3, ANKFN1, ANKRD1, AQP4, ARHGAP20, ARHGAP42, ATF3, ATP13A4, ATP8A2, AURKB, B3GALT2,
BBOX1, BHLHE40, BMPR1B, BTF3P11, CACNA1A, CACNB4, CADPS2, CAPG, CD274, CD36, CD38, CDH19, CELSR1, CFAP47, CFAP91, CHAC1, CHD6, CHD7, CHEK2, CHODL, CNTNAP2, COBL, COL1A1, COLEC11, CPA4,
CPAMD8, CTDSP2, CTNNA3, CTSO, CXCL10, CYP21A2, CYTIP, DACH1, DDO, DDR2, DHX8, DLC1, DLEC1, DMD, DMRTA1, DMTF1, DNAAF11, DNAH6, DNAI4, DNAI7, DPP4, DPYD, DPYSL2, DRC11, DST,
DTNA, DUSP1, DUSP29, DYNC2H1, EDNRB, EFCAB6, EFHC1, EFNA2, EGR1, EGR2, EMP1, ENKUR, ENPP2, ENTREP1, ESRRG, F3, FADS1, FANK1, FAT4, FBF1, FBXL13, FEM1C, FGD4, FGFR1, FLACC1,
FMO4, FN1, FOS, FOXA1, FRAS1, FRY, FST, FYB1, FZD9, GABBR2, GASK1B, GDF15, GEM, GLIS3, GPNMB, HDAC9, HECA, HES1, HFM1, HHAT, HLF, HMGCS2, HOOK1, HOOK2, HOOK3,
HPGD, HYDIN, IER3, IFI44, IFIT3, IGSF11, IL1B, IL33, INPP4B, IPCEF1, IQCH, IQGAP2, IQUB, ITGB8, ITPR2, KCNJ2, KCNMA1, KCNMB3, KCNN3, KIF27, KLHDC7A, KLHL31, LCOR, LEPR, LGALS12,
LGALSL, LIFR, LIMCH1, LOXL2, LPAR1, LPL, LRAT, LRIG1, LRP2BP, LRRIQ1, LSAMP, MCTP1, MEF2C, MELTF, MLF1, MPZ, MRTFA, MT2A, MYB, MYBPC1, MYLK4, MYOM1, NAV2, NCALD, NCOA3,
NEK10, NEXN, NLRP6, NOL6, NPPC, NQO1, NR4A2, NR4A3, NR5A1, NT5E, NUP62CL, OSER1, OXTR, P2RY1, PADI2, PCDHB16, PCDHGA5, PDE4B, PDE4D, PDGFRA, PDK4, PDPK1, PLCL1, PLEKHH1, PLK2,
PLS1, POPDC1, PPARGC1A, PPP1R9A, PRDM1, PRG2, PRKAA2, PRKCSH, PRNP, PROM1, PROX1, PTGS2, PTP4A3, PTPRC, PTPRO, PXDN, QPCT, RASGEF1B, RBM47, RETREG1, RFX3, RGS18, RGS5, ROBO1, RRAGD,
RSAD2, RSPH4A, RYR1, RYR3, S100G, S1PR1, SAMD9L, SCIN, SEL1L3, SERPINB8, SGK3, SGMS2, SIDT1, SLC16A10, SLC16A7, SLC1A4, SLC38A4, SLC40A1, SLC44A5, SLC47A1, SLC4A4, SLC7A11, SLCO4C1, SLCO5A1, SNTB1,
SOAT2, SORL1, SOX11, SOX6, SPATA17, SPEF2, SPP1, ST6GAL1, STEAP2, STK33, STON2, SUGCT, SULT1C2, SYNE1, TENM1, TENT5C, TEX9, TGM2, THBS4, TIAM1, TIMP3, TINAGL1, TLR1, TLR2, TLR4,
TLR5, TMEM100, TMEM154, TMEM255A, TMOD1, TNC, TNFAIP3, TNFRSF19, TNFSF10, TRAF3, TRIM2, TRPM2, TSPAN2, TTC23L, TTN, TXLNB, TXNIP, ULK4, VEPH1, VSIG2, WDR17, XK, ZDHHC15, ZMAT1
